# CFTR

Organism: Homo sapiens
Source: miEAA, NPInter mature

microRNAs (13):
- hsa-miR-125b-2-3p
- hsa-miR-134-5p
- hsa-miR-149-3p
- hsa-miR-193b-3p
- hsa-miR-3064-3p
- hsa-miR-3126-3p
- hsa-miR-377-3p
- hsa-miR-4275
- hsa-miR-4327
- hsa-miR-513c-5p
- hsa-miR-532-3p
- hsa-miR-541-3p
- hsa-miR-6504-3p
